Gene list: NCCIT_cell
Species: Homo sapiens
Database: Enrichr library Jensen TISSUES
Set type: genes or proteins expressed in a tissue or cell type
Resource: http://tissues.jensenlab.org/

Genes (14):
- ELF3 (E74 like ETS transcription factor 3)
- GABRB1 (gamma-aminobutyric acid type A receptor subunit beta1)
- JADE1 (jade family PHD finger 1)
- LYPD1 (LY6/PLAUR domain containing 1)
- MAPK4 (mitogen-activated protein kinase 4)
- MIR1297 (microRNA 1297)
- NANOG (Nanog homeobox)
- PCDHB14 (protocadherin beta 14)
- PCNA (proliferating cell nuclear antigen)
- PHC1 (polyhomeotic homolog 1)
- POU5F1 (POU class 5 homeobox 1)
- RNF4 (ring finger protein 4)
- ULK3 (unc-51 like kinase 3)
- USP44 (ubiquitin specific peptidase 44)
